# alpha-amino acid catabolic process (GO:1901606)

Organism: Danio rerio
Source: FishEnrichr library GO Biological Process 2018
Set type: genes annotated to a Gene Ontology biological process

Genes (13):
si:ch211-198n5 hibadhb hal aldh6a1 hpda hibadha hmgcll1 hmgcl sardh hpdb blmh hpdl mccc2
